Organism: Homo sapiens
Source: DSigDB
Evidence: text mining of abstracts

Genes named with it (1):
- ALB (albumin): PMID 21919065, 22266294, 21056716, 21529283, 22040782, 20490536

Compound: GOLD
